Organism: Homo sapiens
Source: DisGeNET, curated associations
Class: Neoplastic Process

Associated genes (45):
- JAG1 (jagged canonical Notch ligand 1): score 0.30; CTD; 1 papers
- AQP1 (aquaporin 1 (Colton blood group)): score 0.30; CTD; 1 papers
- CCND1 (cyclin D1): score 0.30; CTD; 1 papers
- CDH1 (cadherin 1): score 0.30; CTD; 1 papers
- VCAN (versican): score 0.30; CTD; 1 papers
- DAPK1 (death associated protein kinase 1): score 0.30; CTD; 1 papers
- MARK2 (microtubule affinity regulating kinase 2): score 0.30; CTD; 1 papers
- EN1 (engrailed homeobox 1): score 0.30; CTD; 1 papers
- FANCA (FA complementation group A): score 0.30; CTD; 1 papers
- FAT1 (FAT atypical cadherin 1): score 0.30; CTD; 1 papers
- GAS2 (growth arrest specific 2): score 0.30; CTD; 1 papers
- GAS6 (growth arrest specific 6): score 0.30; CTD; 1 papers
- GUCY1A1 (guanylate cyclase 1 soluble subunit alpha 1): score 0.30; CTD; 1 papers
- IGFBP2 (insulin like growth factor binding protein 2): score 0.30; CTD; 1 papers
- ITGB4 (integrin subunit beta 4): score 0.30; CTD; 1 papers
- KRT5 (keratin 5): score 0.30; CTD; 1 papers
- KRT15 (keratin 15): score 0.30; CTD; 1 papers
- MARCKS (myristoylated alanine rich protein kinase C substrate): score 0.30; CTD; 1 papers
- PDZK1 (PDZ domain containing 1): score 0.30; CTD; 1 papers
- SERPINF1 (serpin family F member 1): score 0.30; CTD; 1 papers
- PRKD1 (protein kinase D1): score 0.30; CTD; 1 papers
- PYGB (glycogen phosphorylase B): score 0.30; CTD; 1 papers
- ST3GAL4 (ST3 beta-galactoside alpha-2,3-sialyltransferase 4): score 0.30; CTD; 1 papers
- SON (SON DNA and RNA binding protein): score 0.30; CTD; 1 papers
- SOX4 (SRY-box transcription factor 4): score 0.30; CTD; 1 papers
- SOX11 (SRY-box transcription factor 11): score 0.30; CTD; 1 papers
- TOP2A (DNA topoisomerase II alpha): score 0.30; CTD; 1 papers
- HOMER3 (homer scaffold protein 3): score 0.30; CTD; 1 papers
- ESPL1 (extra spindle pole bodies like 1, separase): score 0.30; CTD; 1 papers
- MLC1 (modulator of VRAC current 1): score 0.30; CTD; 1 papers
- RBFOX2 (RNA binding fox-1 homolog 2): score 0.30; CTD; 1 papers
- ZIM2 (zinc finger imprinted 2): score 0.30; CTD; 1 papers
- PCSK1N (proprotein convertase subtilisin/kexin type 1 inhibitor): score 0.30; CTD; 1 papers
- IRX4 (iroquois homeobox 4): score 0.30; CTD; 1 papers
- ISYNA1 (inositol-3-phosphate synthase 1): score 0.30; CTD; 1 papers
- DTL (denticleless E3 ubiquitin protein ligase adapter): score 0.30; CTD; 1 papers
- GINS2 (GINS complex subunit 2): score 0.30; CTD; 1 papers
- BCL11A (BCL11 transcription factor A): score 0.30; CTD; 1 papers
- STAG3L1 (STAG3 cohesin complex component like 1 (pseudogene)): score 0.30; CTD; 1 papers
- MIER2 (MIER family member 2): score 0.30; CTD; 1 papers
- SLC24A3 (solute carrier family 24 member 3): score 0.30; CTD; 1 papers
- EFHD1 (EF-hand domain family member D1): score 0.30; CTD; 1 papers
- WNT5B (Wnt family member 5B): score 0.30; CTD; 1 papers
- NETO2 (neuropilin and tolloid like 2): score 0.30; CTD; 1 papers
- ASPM (assembly factor for spindle microtubules): score 0.30; CTD; 1 papers

Disease: Malignant neoplasm of salivary gland
UMLS: C0220636
